Set: cellular response to misfolded protein
Species: Homo sapiens
Database: Harmonizome dataset GO Biological Process Annotations 2023
Description: Any process that results in a change in state or activity of a cell (in terms of movement, secretion, enzyme production, gene expression, etc.) as a result of a misfolded protein stimulus. (Gene Ontology, GO_0071218)
Link: http://amigo.geneontology.org/amigo/term/GO_0071218
Set type: biological process
Association: gene-biological process associations from curated gene annotations
Measurement: association by literature curation

Genes (20):
DNAJC18 UGGT2 UBE2W DERL1 DNAJB14 BAG6 ATXN3 RNF126 VCP DNAJB12 AKIRIN2 KLHL15 UFD1 AUP1 CUL3 TOR1A RNF185 UGGT1 RNF5 STUB1
